Phenotype: decreased muscle fiber mitochondrial DNA content
Species: Mus musculus
Database: Mouse Genome Informatics, Mammalian Phenotype annotations of single-gene genotypes
Description: less than expected amount of DNA contained within the mitochondria of a muscle fiber
Identifier: MP:0014386
Synonyms: decreased muscle fiber mitochondrial genome size; decreased muscle fiber mtDNA amount; reduced muscle fiber mitochondrial DNA content
Parent terms: is a decreased mitochondrial DNA content; is a abnormal muscle fiber mitochondrial morphology
Child terms with annotated genes: decreased skeletal muscle fiber mitochondrial DNA content (2); decreased myocardial fiber mitochondrial DNA content (5)

Genes whose perturbation gives this phenotype (3):
- Mpv17 (MpV17 mitochondrial inner membrane protein): Mpv17/Mpv17 PMID:18818194
- Tk2 (thymidine kinase 2, mitochondrial): Tk2<tm1Mihi>/Tk2<tm1Mihi> PMID:20940150
- Opa1 (OPA1, mitochondrial dynamin like GTPase): Opa1<tm1.1Geno>/Opa1<+> PMID:23250881

Further genes annotated to more specific terms (5):
Chchd10, Dguok, Mto1, Serac1, Sucla2
